Organism: Homo sapiens
Source: Enrichr library Orphanet Augmented 2021
Set type: genes associated with a disease
Resource: http://www.orphadata.org/

Genes (101):
CDCA8, NUP37, RUVBL1, EXO1, STOML2, DCTPP1, CKS2, CDK2, CDK4, PTTG1, PA2G4, NOP16, MRPS15, AHCY, ALG8, PPIH, SHMT2, WDR77, MRPL11, FEN1, NUDT5, RRM1, ZWINT, CDC20, IMPDH2,
RPS7, AIFM1, UBE2T, OIP5, CENPW, PSMG1, RFC4, CCT4, PAICS, RANBP1, DTL, ILF2, CDC45, LRR1, CHCHD3, GART, RPF2, PRMT5, MIX23, DKC1, PCNA, AURKA, TARS1, MTFR2, PHB1,
EIF3D, CCT5, NPM1, DAP3, MCM7, CKS1B, C1QBP, SNRPG, ORC1, SFXN4, KARS1, CCT7, CPSF3, NDC1, RFC3, LDHA, ACTL6A, RFC5, RNASEH2A, SRSF1, SNRPE, MCM3, RCC1, CCT6A, ENO1,
NOLC1, CCT8, INTS7, HSPD1, NME1, RFC2, NME2, CCT3, DARS2, GMNN, SERBP1, SF3A3, TWNK, MRPL37, GNL3, POC1A, UTP14A, PPIA, MCM2, TK1, EIF3I, AK2, FBL, XRCC6, HDAC1,
MRM2

Gene set: Reticular dysgenesis ORPHA:33355
